# POLR2AphosphoS5 neural cell hg19

Organism: Homo sapiens
Source: Enrichr library ENCODE TF ChIP-seq 2015
Set type: target genes near binding peaks of a transcription factor in ChIP experiments
Resource: http://genome.ucsc.edu/ENCODE/downloads.html

Genes (1709):
AACS, AARS2, AASDH, ABCB7, ABCC5, ABHD13, ABHD17A, ABL2, ABTB2, ACAA1, ACAA2, ACBD5, ACBD7, ACIN1, ACOX3, ACP2, ADAM23, ADAMTS16, ADAMTS17, ADARB2, ADGRA2, ADGRV1, ADH5, ADIPOR2, ADPRM,
ADRA2A, AFMID, AIMP2, AIRIM, AK2, AKAIN1, AKAP17A, AKT1, ALAD, ALAS1, ALDOA, ALDOC, ALG10B, ALG12, ALG14, ALG6, ALG8, ALKBH1, ALKBH2, ALKBH3, ALKBH5, AMACR, AMDHD2, AMIGO1, AMZ2,
AMZ2P1, ANAPC11, ANAPC4, ANKEF1, ANKIB1, ANKRD10, ANKRD54, ANKRD6, ANKZF1, ANO10, AP1B1, AP5M1, APBB3, APOM, APOOL, APTX, AREL1, ARF1, ARF6, ARFGAP1, ARFIP2, ARHGDIG, ARHGEF18, ARID1A, ARID3B,
ARL4D, ARL8A, ARL8B, ARMC1, ARMC9, ARMCX2, ARMH3, ARNT2, ARPC5, ARSD, ARX, AS3MT, ASAH2B, ASAP2, ASB3, ASB6, ASCC3, ASL, ASPH, ASXL3, ATF7IP2, ATG4C, ATL3, ATM, ATMIN,
ATP10D, ATP13A1, ATP1A1-AS1, ATP2B4, ATP5MK, ATP6AP1, ATP6V1B2, ATP7A, ATRIP, AVPI1, AXIN1, AZIN2, B2M, B3GLCT, B3GNT1, B4GALT1, B4GALT2, B9D2, BBS10, BCAS2, BFAR, BIN3, BIRC5, BLCAP, BMP5,
BMS1P4, BOP1, BPGM, BRCA2, BRME1, BRMS1, BTBD3, BTBD6, BTF3, BTG2, BTN2A1, BUD13, C14orf93, C18ORF21, C1GALT1, C1GALT1C1, C1QBP, C1QL2, C22orf23, C22orf42, C4orf36, CAB39L, CABLES2, CAD, CALB1,
CALCOCO1, CALCRL, CALR, CAMK1G, CAMK4, CAND2, CANT1, CAP2, CASKIN1, CASTOR3P, CBL, CBLL1, CC2D1A, CCDC127, CCDC134, CCDC138, CCDC15, CCDC159, CCDC169, CCDC169-SOHLH2, CCDC181, CCDC191, CCDC34, CCDC61, CCDC71,
CCDC9, CCDC93, CCN2, CCNA2, CCNF, CCNI, CCNT2, CCT6A, CCT6A3P, CCT6B, CD24, CD55, CD81, CDC123, CDC23, CDC42SE2, CDC5L, CDC73, CDH10, CDH9, CDK1, CDK11A, CDK11B, CDK19, CDK5,
CDK7, CDKAL1, CDKN3, CDPF1, CDYL2, CENATAC, CENPC, CENPE, CENPF, CENPL, CEP126, CEP131, CEP135, CEP170B, CEP20, CEP350, CEP57L1, CEP76, CES2, CFAP20, CFAP251, CFAP263, CFAP410, CFAP53, CFAP61,
CFAP69, CFAP90, CFAP97, CGN, CHAF1B, CHCHD1, CHCHD2, CHCHD5, CHD8, CHLSN, CHMP4B, CHMP6, CHN1, CHRNB2, CHST12, CIAO2A, CIAO2B, CIMAP1C, CIMIP4, CIRSR, CIT, CKAP2L, CKLF, CKLF-CMTM1, CLASP1,
CLIP2, CLN6, CLNS1A, CLTA, CLUHP3, CMSS1, CMTM4, CNBP, CNOT10, CNTN1, CNTN2, CNTN6, CNTNAP2, COA3, COA4, COA5, COA7, COASY, COG8, COL8A1, COMMD1, COMMD2, COMMD3, COMMD3-BMI1, COMMD4,
COPB2, COPE, COPG1, COPS4, COPS6, COPS7B, COPS9, COQ5, COX11, COX17, COX7B, CPOX, CPSF2, CPSF4, CPTP, CREG2, CRISPLD1, CRTAC1, CRTC1, CRYBB2P1, CSRNP3, CSRP2, CSTF3, CT62, CTNNB1,
CTNNBL1, CTNND1, CTR9, CTU2, CUL3, CWC15, CWC22, CWF19L1, CWF19L2, CYB5B, CYB5R5, CYLD, CYP2R1, DAGLA, DANCR, DAW1, DCP2, DCPH1, DCTN5, DDOST, DDX19A, DDX21, DDX23, DDX39A, DDX46,
DDX47, DDX50, DDX52, DDX54, DDX55, DDX59, DECR2, DEF8, DELE1, DENND1A, DEPDC7, DESI1, DET1, DEXI, DFFB, DGAT2, DHDDS, DHDH, DHODH, DHRS1, DHX35, DHX37, DHX8, DIAPH1, DIMT1,
DISC1, DIXDC1, DKC1, DLGAP5, DLST, DNAAF11, DNAH12, DNAJA3, DNAJC16, DNAJC27, DNAJC6, DNASE2B, DNTTIP1, DNTTIP2, DOCK1, DOK4, DOLK, DOLPP1, DPH2, DPH3, DPH6, DPM3, DPP9, DPY19L4, DPY30,
DPYD, DRC1, DRG1, DTWD1, DUS1L, DXO, DYNC2I1, DYNC2I2, DYRK3, DZANK1, E2F6, EBAG9, EBPL, ECEL1, ECHS1, ECI1, EDC3, EEF1G, EFCAB11, EFCAB14, EFL1, EFNB1, EIF2AK4, EIF2B1, EIF2S2,
EIF3D, EIF3H, EIF3K, EIPR1, ELAC2, ELMOD3, ELOC, ELP3, ELP4, EMC4, EMC7, EMG1, ENHO, ENO4, ENOX2, ENTREP1, ENTREP3, EOLA2, ERO1B, ERP44, ERVK13-1, ESCO2, ESR2, ESS2, ESYT2,
ETF1, ETFA, ETHE1, EXO5, EXOC4, EXOC5, EXOC7, EXOC8, EXOSC1, EXOSC2, EXOSC3, EXOSC9, EXTL1, EXTL3, FAIM2, FAM131C, FAM162A, FAM167A, FAM184B, FAM185A, FAM193B, FAM199X, FAM3C, FAM43A, FAM86FP,
FANCE, FANCI, FANK1, FARP1, FASTKD4, FBF1, FBL, FBXL18, FBXL6, FBXL9P, FBXO10, FBXO34, FBXO46, FBXW8, FBXW9, FEM1C, FGD4, FGF13, FGF9, FH, FIP1L1, FKBP1A, FKBP1A-SDCBP2, FKBP8, FKBPL,
FKTN, FLRT3, FMNL3, FNBP1, FNDC3B, FNDC4, FOXJ2, FOXP1, FOXRED2, FRA10AC1, FRG1, FRY, FSIP1, FSTL4, FTSJ1, FUNDC1, FZD9, GAA, GABARAPL2, GABPB1-IT1, GABRA3, GADD45B, GAK, GALE, GALK2,
GALNT11, GALNT17, GALNT18, GALNT7, GALR1, GAMT, GARIN2, GATC, GBA1, GCC1, GEMIN6, GEMIN8, GFOD3P, GFPT1, GGCT, GGH, GINS2, GIT1, GLI4, GLIPR1L2, GLMN, GLRA3, GLS, GLT8D1, GMCL1,
GMPPA, GMPR2, GNAS-AS1, GNL3, GNPDA1, GNPTAB, GNPTG, GOLGA1, GOLGB1, GOLPH3, GOLT1B, GON4L, GON7, GPAM, GPAT4, GPATCH2L, GPKOW, GPN3, GPR155, GPR63, GPRC5B, GRAMD1C, GRHPR, GRK5, GRPEL2,
GSS, GSTZ1, GTF2A2, GTF2I, GTF3C4, GTF3C5, GTSE1, GUSBP1, H2AC16, H2AX, H2AZ2, H2BC13, H2BC14, H4C3, H4C9, HACL1, HARS1, HARS2, HAUS5, HAUS8, HDGFL3, HDHD2, HEATR1, HEATR5A, HEATR5B,
HECA, HELB, HEMK1, HIC1, HIGD2B, HINFP, HIP1, HLF, HMCES, HMG20B, HMGB1, HMGB3, HMGN3, HNRNPA1L2, HNRNPA3, HNRNPC, HOMER2, HOXD11, HPF1, HPS4, HPS6, HRH3, HROB, HS1BP3, HSD17B10,
HSDL2, HSPA5, HYCC1, IARS1, IDH3B, IDH3G, IFIT5, IFT122, IFT22, IFT38, IFT56, IGSF9, IK, IKZF5, INO80B, INO80B-WBP1, INPP5B, INPP5F, INTS12, INTS13, INTS15, INTS3, INTS5, IPO13, IQCB1,
IQGAP3, IRX3, ISCA2, ISM2, ISOC1, ITGA3, ITGA6, ITM2C, JAKMIP1, JDP2, JPX, JRK, KATNBL1, KBTBD4, KBTBD6, KBTBD7, KCNA1, KCNF1, KCNH4, KCNJ11, KCTD11, KCTD17, KCTD18, KCTD21, KCTD6,
KHDRBS2, KIAA0825, KIAA1143, KIAA2013, KICS2, KIF11, KIF22, KIF23, KIF9, KIT, KLF16, KLHDC10, KLHL17, KLHL18, KLHL4, KMT2E-AS1, KRABD4, KRCC1, KRT10-AS1, KRT222, KTN1-AS1, KXD1, L3MBTL2, LACTB2, LAMTOR3,
LAP3, LAPTM4A, LARS1, LARS2, LAS1L, LDAH, LENG8, LEPROT, LGR4, LHX2, LIMA1, LIMCH1, LIMK2, LIN28B, LINC00242, LINC00265, LINC01530, LINC02913, LINS1, LIPA, LIX1, LLPH, LMF1, LOC100128292, LOC100128554,
LOC100128788, LOC100128822, LOC100131067, LOC100131234, LOC100131347, LOC100132891, LOC100133091, LOC100134229, LOC100270804, LOC100272228, LOC100287010, LOC100287482, LOC100287765, LOC100288069, LOC100288428, LOC100302640, LOC100505549, LOC100505715, LOC100505826, LOC100505918, LOC100506428, LOC100506844, LOC100506963, LOC100507043, LOC100507266,
LOC100507341, LOC100507373, LOC100507466, LOC100507564, LOC100507589, LOC147804, LOC150776, LOC155060, LOC158572, LOC220729, LOC221122, LOC255512, LOC257396, LOC283335, LOC283481, LOC284385, LOC284440, LOC339803, LOC389705, LOC400752, LOC400927, LOC641298, LOC643770, LOC645166, LOC654342,
LOC728323, LOC728613, LOC729156, LOC729506, LOC729852, LOC730091, LOC731223, LOC92249, LOC96610, LPCAT1, LPCAT3, LPP, LRFN5, LRGUK, LRRC8B, LRRTM3, LTA4H, LUZP2, LYPLA1, LZTFL1, MAFF, MAFK, MAGEH1, MAGOH, MAGOHB,
MAML2, MAN2B1, MAP1A, MAP2K1, MAP3K13, MAP3K8, MAP4K3, MARCHF2, MARCHF4, MARCHF7, MARCHF8, MARCKSL1, MAST4, MATCAP2, MAVS, MBD5, MBNL2, MCM2, MCM6, MCU, MDGA1, MDM4, MEAK7, MECR, MED1,
MED10, MED12, MED18, MED27, MED6, MED8, MEIS3, METAP1D, METTL14, METTL15, METTL18, METTL21A, METTL2B, METTL5, METTL6, MEX3B, MGC72080, MICAL2, MICALL2, MID2, MINDY1, MIR155, MIR2113, MIR3621, MIR3655,
MIR4260, MIR4651, MIR7-3, MIR9-2HG, MIS18A, MIX23, MKRN2, MLF1, MMAA, MMAB, MMACHC, MOB1A, MORC4, MPPED1, MRE11, MRM2, MRPL15, MRPL20, MRPL24, MRPL28, MRPL32, MRPL39, MRPL52, MRPS10, MRPS11,
MRPS14, MRPS15, MRPS16, MRPS17, MRPS18A, MRPS27, MSMO1, MTA1, MTERF1, MTG2, MTHFD2L, MTHFR, MTHFSD, MTMR14, MTMR8, MTOR, MVD, MYB, MYBL2, MYO18A, MYO1E, MYO6, N4BP3, NAA16, NAA20,
NAA35, NAA38, NAA40, NAAA, NABP1, NABP2, NADSYN1, NANP, NARS1, NAT16, NAXE, NBR2, NCOA3, NCR3LG1, NDN, NDST4, NDUFA2, NDUFAB1, NDUFAF1, NDUFB10, NDUFB3, NDUFB6, NDUFS3, NDUFS6, NDUFS8,
NDUFV1, NECAB3, NEK2, NEK4, NEK9, NELFCD, NEMF, NEO1, NET1, NEU3, NEURL2, NFAT5, NFS1, NGFR, NGLY1, NHSL1, NIFK, NIPBL, NIPSNAP2, NLGN3, NME1, NME5, NME6, NMT1, NOAZFP,
NOL6, NOL7, NOP10, NOSIP, NOVA1, NPAS4, NRG1, NRM, NSA2, NSMCE1, NSMF, NSRP1, NSUN3, NSUN5, NSUN6, NTHL1, NTN3, NUB1, NUDC, NUDCD1, NUDT1, NUDT13, NUDT14, NUDT22, NUP107,
NUP214, NUP43, NUP85, NUP88, NUS1, NVL, NXN, NXPH2, OCIAD2, OCRL, OGDHL, OIP5-AS1, OPN3, OR6C76, ORAI2, ORC3, OSBPL11, OSBPL7, OSTM1, OTUB2, PABIR3, PADI2, PAN2, PARK7, PBXIP1,
PCBD2, PCDH15, PCDHA4, PCDHAC1, PCGF6, PCSK5, PCYOX1L, PCYT2, PDCD5, PDCD7, PDE8A, PDIA3, PDIA4, PDK1, PDK3, PDS5B, PDXDC2P, PDZD11, PEDS1, PEDS1-UBE2V1, PEX11A, PEX19, PEX26, PEX39, PFDN1,
PFDN5, PFN1, PGAP2, PGK1, PGPEP1, PGS1, PHAF1, PHB1, PHB2, PHF6, PHLDA3, PI4K2B, PICK1, PIGA, PIGC, PIGH, PIGP, PIGQ, PIGT, PIGX, PIK3C3, PIK3R4, PIM3, PIP4K2C, PIP5K1A,
PITRM1, PLA2G15, PLCB4, PLEKHG1, PLEKHG2, PLEKHM1P1, PLRG1, PMS2P3, PMVK, PNMA8B, PNPT1, POC1A, POFUT2, POLD1, POLD3, POLDIP2, POLG, POLR1E, POLR2B, POLR2F, POLR2J, POLR2K, POLR3A, POLR3C, POLR3D,
POM121, POM121C, POMT2, POP1, POP5, POR, POT1, POU2AF2, POU6F1, PPA1, PPARGC1A, PPARGC1B, PPCDC, PPFIA3, PPIB, PPIF, PPP1R16B, PPP1R37, PPP4R2, PPP6R2, PPWD1, PRDM4, PRDX6, PRELID3B, PRH1-PRR4,
PRIM2, PRKAB1, PRKCG, PRMT2, PRMT3, PRORSD1P, PROSER1, PRPS1, PRR13, PRRT2, PRRT3, PSMA3, PSMB6, PSMB7, PSMC6, PSMD1, PSMD12, PSMD2, PSMD4, PSMD5, PSMD6, PSMD7, PSMD9, PSME3, PSMG1,
PSTPIP2, PTDSS2, PTGFRN, PTK2, PTPN21, PTPN5, PUS7, PWP1, PXDC1, PYGB, QRSL1, QTGAL, RAB11B, RAB23, RAB3D, RAB5C, RAB6B, RAB6D, RAB7A, RABGGTB, RABL2B, RABL3, RACGAP1, RAD23A, RAD51C,
RAD51D, RAD54L, RAD9A, RAI2, RALA, RALB, RANBP2, RANBP6, RAP2C, RAPH1, RASGRP1, RASL10B, RBBP5, RBBP9, RBCK1, RBL1, RBM19, RBM23, RBM27, RBM38, RBMX2, RCC1, RCE1, RCL1, RELT,
RETSAT, RFC1, RFC5, RFPL2, RFT1, RFWD3, RFX2, RHOT2, RIC8B, RIMKLA, RMDN3, RMI2, RNASEH2A, RNASEL, RNF103, RNF112, RNF126, RNF166, RNF169, RNF185, RNF25, RNF26, RNFT2, RNGTT, RNPC3,
RNPS1, RNU11, ROGDI, RP1-177G6.2, RPA2, RPE, RPF2, RPL18A, RPL21, RPL21P28, RPL22, RPL3, RPL31, RPL34, RPL35A, RPL37A, RPL41, RPL8, RPL9, RPS16, RPS19BP1, RPS27, RPS4Y1, RPS6KA4, RPS8,
RPS9, RPSA, RRM2B, RRP1, RRP15, RRP36, RRP7A, RRP7BP, RRS1, RSPH14, RSPO2, RSRC2, RTF2, RTL6, RTL8B, RUVBL1, RWDD2A, RWDD2B, SAMD1, SAMSN1, SAP30L, SART1, SAT1, SAXO6, SBNO2,
SCAF1, SCAI, SCAND2P, SCAP, SCFD2, SCHIP1, SCMH1, SCN2A, SCN3A, SCN8A, SCN9A, SCO1, SCRN3, SCUBE1, SDAD1, SDC1, SDF2L1, SDHA, SDHAF1, SDHAP3, SEC14L1, SEC24A, SEC31A, SEC61A2, SEH1L,
SELENOI, SELENON, SELENOS, SELENOW, SEPTIN7, SEPTIN7P2, SERAC1, SETDB1, SETX, SF1, SF3A3, SF3B1, SFXN4, SGCB, SGSH, SGTA, SH3GL1, SHARPIN, SHCBP1, SIGMAR1, SIK3, SIN3B, SIRT2, SIRT6, SKA1,
SKAP2, SLC16A13, SLC18A1, SLC19A1, SLC1A5, SLC25A39, SLC25A4, SLC25A42, SLC25A46, SLC26A11, SLC27A4, SLC30A4, SLC30A6, SLC35B3, SLC35G1, SLC38A12, SLC39A11, SLC39A3, SLC46A3, SLC52A2, SLC71A2, SLC71A3P, SLC7A5, SLC7A8, SLITRK1,
SLITRK6, SLMO2-ATP5E, SLTM, SLX9, SMAP2, SMG5, SMG6, SMG9, SMIM11, SMIM26, SMURF2, SMYD5, SNAI2, SNHG10, SNHG11, SNHG15, SNHG20, SNHG3, SNHG5, SNHG9, SNRK, SNRNP200, SNTB2, SNU13, SNX19,
SOAT1, SOBP, SOCS1, SOX13, SPAG16, SPAG5-AS1, SPAG9, SPATA20, SPCS2, SPECC1, SPEF2, SPG7, SPHK2, SPIDR, SPIN2B, SPIN3, SPINDOC, SPSB1, SPTLC1, SPTSSA, SPTY2D1, SRBD1, SRPK1, SRRD, SRRM3,
SS18L2, ST3GAL1, ST3GAL3, ST7-AS1, ST8SIA5, STAG3L4, STAT2, STAU1, STEEP1, STK11IP, STK24, STK36, STK4, STOML1, STRADB, SUCLG2, SUCO, SULT4A1, SUPT5H, SVIL, SYBU, SYF2, SYNGR2, SYP, SYT3,
TADA2A, TADA2B, TAF11, TAF12, TAF1A, TAF2, TAF7, TAOK1, TARDBP, TASP1, TBC1D13, TBC1D24, TBCB, TBCD, TBCE, TBCEL, TCF7L2, TCTA, TCTN2, TEKT2, TENT5A, TENT5C, TERF2, TEX2, TEX22,
TEX264, TEX30, TFAP2E, TGS1, THAP9, THOC2, THOC5, THRAP3, THSD1P1, THYN1, TIFA, TIMM10, TIMM10B, TIMM17A, TINF2, TIPARP, TIRAP, TLL2, TMCC2, TMCC3, TMCO1, TMED2, TMED9, TMEM120A, TMEM121,
TMEM128, TMEM129, TMEM151B, TMEM161A, TMEM165, TMEM167B, TMEM177, TMEM185B, TMEM214, TMEM215, TMEM219, TMEM230, TMEM44, TMEM47, TMEM67, TMEM69, TMEM86A, TMSB15B, TNFAIP8, TNFSF9, TNPO2, TNRC6B, TOM1L1, TOMM22, TOMM7,
TONSL, TOP3A, TOP3B, TOP6BL, TOPORS, TOR1AIP2, TP53INP2, TP53TG1, TPP2, TPPP, TRAK2, TRAPPC13, TRAPPC2B, TRAPPC2L, TRAPPC3, TRAPPC5, TRIAP1, TRIM35, TRIM44, TRIP4, TRMT1, TRMT10C, TRMT6, TRMT61A, TRMT61B,
TRPM4, TRPS1, TRPT1, TSC1, TSC22D4, TSPAN17, TSR3, TTBK2, TTC14, TTC23L, TTC28-AS1, TTF1, TUB, TUBG1, TUFM, TUSC2, TUT4, TVP23A, TXLNG, TYW1, TYW1B, U2AF1, UBA1, UBA3, UBA52,
UBALD2, UBAP1, UBAP2, UBE2G2, UBE2T, UBE2V1, UBE4A, UBFD1, UBL5, UBL7, UBLCP1, UBXN1, UCHL5, UCK1, UFL1, UGGT1, UPF1, UPF3B, UQCC2, UQCC3, URB1, UROD, USB1, USP12, USP20,
USP22, USP45, USP6NL, UTP20, UTP25, UTP6, UVRAG, VAMP3, VASP, VCPKMT, VIRMA, VKORC1L1, VPS13D, VPS16, VPS39, VPS41, VPS53, VSTM2L, VTA1, WASHC2A, WASHC5, WBP11, WDCP, WDFY2, WDR19,
WDR20, WDR31, WDR53, WDR54, WDR7, WDR73, WDR83, WDR91, WDSUB1, WFDC3, WIPF2, WIPF3, WIPI2, WNT4, WNT5A, WWC2-AS2, XBP1, XPO5, XRCC1, XRRA1, YJU2, YJU2B, YKT6, YPEL2, YTHDF3,
YWHAB, ZBBX, ZBED5, ZBED8L, ZBTB18, ZBTB26, ZBTB3, ZBTB35, ZBTB48, ZBTB7A, ZC3H7B, ZC3HC1, ZCCHC9, ZDHHC13, ZDHHC18, ZDHHC9, ZFAND1, ZFAND2A, ZFAND2B, ZFAND4, ZFP82, ZFP91, ZFP91-CNTF, ZFPL1, ZFR,
ZFR2, ZFY, ZFYVE26, ZHX1-C8orf76, ZKSCAN7, ZMAT4, ZMYM1, ZNF114, ZNF132, ZNF133, ZNF135, ZNF14, ZNF169, ZNF175, ZNF18, ZNF180, ZNF205, ZNF212, ZNF221, ZNF224, ZNF229, ZNF230, ZNF25, ZNF256, ZNF266,
ZNF273, ZNF283, ZNF285, ZNF286A, ZNF295-AS1, ZNF300, ZNF304, ZNF32, ZNF324, ZNF324B, ZNF333, ZNF334, ZNF33B, ZNF350, ZNF354A, ZNF362, ZNF365, ZNF37A, ZNF382, ZNF397, ZNF408, ZNF41, ZNF416, ZNF419, ZNF426,
ZNF432, ZNF443, ZNF45, ZNF451, ZNF454, ZNF461, ZNF474, ZNF484, ZNF486, ZNF500, ZNF501, ZNF502, ZNF512, ZNF518B, ZNF525, ZNF526, ZNF527, ZNF528, ZNF529, ZNF543, ZNF547, ZNF577, ZNF582, ZNF585A, ZNF585B,
ZNF593, ZNF594, ZNF595, ZNF611, ZNF660, ZNF684, ZNF696, ZNF697, ZNF707, ZNF740, ZNF761, ZNF763, ZNF764, ZNF770, ZNF773, ZNF783, ZNF787, ZNF808, ZNF813, ZNF823, ZNF826P, ZNF845, ZNF85, ZNF875, ZNF878,
ZNF879, ZNF90, ZNHIT3, ZNRF1, ZRSR2, ZSCAN12, ZSCAN16, ZSCAN20, ZSWIM1
